UNC119 (Homo sapiens): relations recorded in curated interaction databases

UNC119 interacts with AAGAB (IntAct/HPRD) [PMID 16169070]; ABHD10 (DIP) [PMID 26455799]; AIFM1 (DIP) [PMID 26455799]; ALDH2 (IntAct/BioGRID/HPRD) [PMID 16169070]; AMOT (IntAct/BioGRID) [PMID 25416956, 31515488, 32296183]; ANKRD24 (IntAct/BioGRID) [PMID 16169070]; ANXA1 (IntAct/BioGRID) [PMID 21900206]; ANXA3 (IntAct/BioGRID/HPRD) [PMID 16169070]; ANXA7 (IntAct/BioGRID) [PMID 21900206]; ARL15 (IntAct/BioGRID/HPRD) [PMID 16169070, 32296183]; ARL2 (BIND/IntAct/BioGRID/HPRD) [PMID 12527357, 18588884, 25416956, 27173435, 32296183]; ARL2BP (DIP) [PMID 26455799]; ARL3 (IntAct/DIP/BioGRID/HPRD) [PMID 11303027, 16169070, 18588884, 26186194, 26455799, 27173435 and 2 more]; ARL4D (IntAct/BioGRID/HPRD) [PMID 16169070]; ASH2L (IntAct/BioGRID/HPRD) [PMID 16169070]; AVPI1 (BioGRID) [PMID 33961781]; BCR (IntAct/BioGRID/HPRD) [PMID 16169070]; BRIX1 (BioGRID/HPRD) [PMID 16169070]; BTBD2 (IntAct/BioGRID/HPRD) [PMID 16169070]; C12orf75 (IntAct/BioGRID) [PMID 26186194, 28514442, 33961781]; C16orf74 (IntAct/BioGRID/HPRD) [PMID 16189514, 25416956, 32296183]; CAPN15 (IntAct/BioGRID) [PMID 28514442, 33961781]; CBX8 (IntAct/BioGRID/HPRD) [PMID 16169070]; CCL18 (IntAct/BioGRID/HPRD) [PMID 16169070]; CD247 (BioGRID/HPRD) [PMID 14757743].
UNC119 interacts with CD3E (HPRD) [PMID 14757743]; CD4 (BioGRID/HPRD) [PMID 14757743]; CDC42 (IntAct/BioGRID/HPRD) [PMID 16169070]; CDKN1A (IntAct/BioGRID) [PMID 21900206]; CDKN2C (IntAct/BioGRID/HPRD) [PMID 16169070]; CEP97 (IntAct/BioGRID) [PMID 27173435]; CETN3 (IntAct/BioGRID/HPRD) [PMID 16169070]; CFAP36 (DIP) [PMID 26455799]; CFTR (IntAct) [PMID 35156780]; CKMT2 (IntAct/BioGRID/HPRD) [PMID 16169070]; CKS2 (IntAct/BioGRID/HPRD) [PMID 16169070]; COX17 (IntAct/BioGRID/HPRD) [PMID 16169070]; CYB561D2 (IntAct/BioGRID/HPRD) [PMID 16169070]; CYS1 (BioGRID) [PMID 33961781]; DNAAF9 (DIP) [PMID 26455799]; EIF2S2 (IntAct/BioGRID/HPRD) [PMID 16169070]; EPB41L4A (BioGRID) [PMID 33961781]; ERH (IntAct/BioGRID/HPRD) [PMID 16169070]; FAM13A (IntAct/BioGRID) [PMID 28514442, 33961781]; FKBPL (IntAct/BioGRID/HPRD) [PMID 16169070]; FMNL2 (IntAct/BioGRID) [PMID 28514442, 33961781]; FXYD6 (IntAct/BioGRID/HPRD) [PMID 16169070]; FYN (BioGRID/HPRD) [PMID 14757743]; GIPC2 (IntAct/BioGRID/HPRD) [PMID 16169070]; GNAT1 (IntAct) [PMID 22960633].
UNC119 interacts with GNAT2 (IntAct/BioGRID) [PMID 26186194, 28514442, 33961781]; GSTM4 (IntAct/BioGRID/HPRD) [PMID 16169070]; GUSBP1 (IntAct) [PMID 16169070]; HCK (BioGRID/HPRD) [PMID 12496276]; HECTD4 (IntAct/BioGRID) [PMID 28514442, 33961781]; HLA-DQA1 (IntAct/BioGRID/HPRD) [PMID 16169070]; HMGB1 (IntAct/BioGRID/HPRD) [PMID 16169070]; HSPB3 (IntAct/BioGRID/HPRD) [PMID 16169070]; HSPE1 (IntAct/BioGRID/HPRD) [PMID 16169070]; ID2 (IntAct/BioGRID/HPRD) [PMID 16169070]; IL5RA (BioGRID/HPRD) [PMID 12496276]; ITSN1 (IntAct/BioGRID/HPRD) [PMID 16169070]; KDM1A (IntAct/BioGRID/HPRD) [PMID 16169070]; KRTAP1-3 (IntAct/BioGRID) [PMID 32296183]; KRTAP9-3 (IntAct/BioGRID) [PMID 32296183]; KRTAP9-8 (IntAct/BioGRID) [PMID 32296183]; LAMA4 (IntAct/BioGRID/HPRD) [PMID 16169070]; LCK (BioGRID/HPRD) [PMID 14757743, 36736316]; LIG4 (BioGRID) [PMID 22990118]; LIMK2 (IntAct/BioGRID) [PMID 26186194, 28514442, 33961781]; LRIF1 (IntAct/BioGRID) [PMID 32296183]; LRRC57 (BioGRID) [PMID 33961781]; LUC7L2 (IntAct/BioGRID/HPRD) [PMID 16169070]; LYN (BioGRID/HPRD) [PMID 12496276]; LZTS1 (IntAct/BioGRID) [PMID 28514442, 33961781].
UNC119 interacts with LZTS2 (IntAct/BioGRID) [PMID 28514442, 33961781]; MACIR (IntAct/BioGRID) [PMID 26186194, 28514442, 33961781]; MAP3K20 (IntAct/BioGRID) [PMID 21900206]; MAPK10 (IntAct/BioGRID/HPRD) [PMID 16169070]; MAPK8IP2 (IntAct/BioGRID) [PMID 21900206]; MDM2 (BioGRID) [PMID 29931788]; MPHOSPH6 (IntAct/BioGRID/HPRD) [PMID 16169070]; MRPS12 (IntAct/BioGRID/HPRD) [PMID 16169070]; MRPS31 (HPRD) [PMID 16169070]; MTHFD1 (BioGRID) [PMID 33961781]; N4BP3 (BioGRID) [PMID 33961781]; NISCH (IntAct/BioGRID) [PMID 28514442, 33961781]; NME2P1 (BioGRID) [PMID 26186194]; NOCT (IntAct/BioGRID) [PMID 28514442, 33961781]; NPHP3 (IntAct/BioGRID) [PMID 22960633, 26186194, 27173435, 28514442, 33961781]; OGT (IntAct/BioGRID) [PMID 27173435]; ORAI2 (IntAct/BioGRID/HPRD) [PMID 16169070]; PAFAH1B3 (IntAct/BioGRID/HPRD) [PMID 16169070]; PALD1 (IntAct/BioGRID) [PMID 26186194, 28514442, 33961781]; PAPSS1 (IntAct/BioGRID/HPRD) [PMID 16169070]; PCDHA4 (IntAct/BioGRID/HPRD) [PMID 16169070]; PDE6D (DIP) [PMID 26455799]; PDE8A (IntAct/BioGRID) [PMID 26186194, 28514442, 33961781]; PDE9A (IntAct/BioGRID) [PMID 26186194, 28514442, 33961781]; PFN1 (IntAct/BioGRID/HPRD) [PMID 16169070].
UNC119 interacts with PHF10 (IntAct/BioGRID/HPRD) [PMID 16169070]; PIN1 (IntAct/BioGRID) [PMID 21900206]; PLPP2 (IntAct/BioGRID/HPRD) [PMID 16169070]; PPA1 (IntAct/BioGRID/HPRD) [PMID 16169070]; PPEF2 (BioGRID) [PMID 33961781]; PPP3CA (IntAct/BioGRID) [PMID 32296183]; PPP3CC (IntAct/BioGRID) [PMID 32296183]; PRKG2 (IntAct/BioGRID) [PMID 26186194, 28514442, 33961781]; PSKH1 (IntAct/BioGRID) [PMID 28514442, 33961781]; PSKH2 (IntAct/BioGRID) [PMID 26186194, 28514442, 33961781]; PSMD11 (IntAct/BioGRID/HPRD) [PMID 16169070]; PSMD2 (IntAct/BioGRID/HPRD) [PMID 16169070]; PTPRS (IntAct/BioGRID/HPRD) [PMID 16169070]; QTRT1 (IntAct/BioGRID/HPRD) [PMID 16169070]; RAP1B (IntAct/BioGRID) [PMID 21900206]; RASSF6 (BioGRID) [PMID 29931788]; RBPMS2 (IntAct/BioGRID) [PMID 32296183]; RCAN3 (IntAct/BioGRID) [PMID 32296183]; RCC1 (IntAct/BioGRID) [PMID 21900206]; RFC5 (IntAct/BioGRID/HPRD) [PMID 16169070]; RFTN1 (IntAct/BioGRID) [PMID 26186194, 28514442, 33961781]; RGL2 (IntAct/BioGRID/HPRD) [PMID 16169070]; RNF34 (IntAct/BioGRID) [PMID 26186194, 28514442, 33961781]; RP2 (IntAct) [PMID 18588884]; RPA2 (IntAct/BioGRID/HPRD) [PMID 16169070].
UNC119 interacts with RPL23 (DIP) [PMID 26455799]; RPS27A (DIP) [PMID 26455799]; RPS6KA5 (IntAct/BioGRID) [PMID 21900206]; RSPRY1 (IntAct/BioGRID) [PMID 26186194, 28514442, 33961781]; RUFY3 (IntAct/BioGRID/HPRD) [PMID 16169070]; S100A4 (IntAct/BioGRID/HPRD) [PMID 16169070]; S100A8 (IntAct/BioGRID/HPRD) [PMID 16169070]; SAT1 (IntAct/BioGRID/HPRD) [PMID 16169070]; SEPHS1 (IntAct/BioGRID/HPRD) [PMID 16169070]; SERPINB9 (IntAct/BioGRID/HPRD) [PMID 16169070]; SIPA1L2 (BioGRID) [PMID 33961781]; SMN1 (IntAct/BioGRID/HPRD) [PMID 16169070, 21900206]; SMN2 (IntAct/BioGRID/HPRD) [PMID 16169070, 21900206]; SPDEF (IntAct/BioGRID) [PMID 26186194, 28514442, 33961781]; SULT1E1 (IntAct/BioGRID/HPRD) [PMID 16169070]; TK1 (IntAct/BioGRID/HPRD) [PMID 16169070, 21900206]; TMEM200A (IntAct/BioGRID) [PMID 32296183]; TMSB4X (IntAct) [PMID 16169070]; TOP3B (BioGRID) [PMID 35748872]; TP53BP2 (IntAct/BioGRID/HPRD) [PMID 16169070]; TP53I3 (IntAct/BioGRID/HPRD) [PMID 16169070]; TP53INP1 (IntAct/BioGRID) [PMID 32296183]; TRDMT1 (IntAct/BioGRID/HPRD) [PMID 16169070]; TRIM67 (BioGRID) [PMID 36215168]; TSC22D1 (IntAct/BioGRID) [PMID 21900206].
UNC119 interacts with TTC1 (BioGRID) [PMID 33961781]; UBA52 (DIP) [PMID 26455799]; UBB (DIP) [PMID 26455799]; UBC (DIP) [PMID 26455799]; UBE2B (IntAct/BioGRID/HPRD) [PMID 16169070]; UBE2I (IntAct/BioGRID/HPRD) [PMID 16169070]; UBQLN4 (IntAct/BioGRID/HPRD) [PMID 16169070]; UNC119B (IntAct/DIP/BioGRID) [PMID 26455799, 28514442, 33961781]; USP48 (BioGRID) [PMID 36293380]; YWHAB (DIP) [PMID 26455799]; YWHAG (IntAct/DIP/BioGRID) [PMID 26455799, 36931259]; YWHAH (IntAct/DIP/BioGRID) [PMID 26455799, 36931259]; YWHAQ (DIP) [PMID 26455799]; YWHAZ (DIP) [PMID 26455799]; ZFP64 (IntAct/BioGRID/HPRD) [PMID 16169070]; ZNF24 (IntAct/BioGRID/HPRD) [PMID 16169070].